Pathway: Glycogenosis, Type VI. Hers Disease
Species: Homo sapiens
Database: PathWhiz, Enrichment Map gene sets
Identifier: PW000531

Genes (16):
- AGL (amylo-alpha-1,6-glucosidase and 4-alpha-glucanotransferase)
- AMY1C (amylase alpha 1C)
- GBE1 (1,4-alpha-glucan branching enzyme 1)
- GCK (glucokinase)
- GPI (glucose-6-phosphate isomerase)
- GUSB (glucuronidase beta)
- GYS2 (glycogen synthase 2)
- HK2 (hexokinase 2)
- MGAM (maltase-glucoamylase)
- PGM1 (phosphoglucomutase 1)
- PGM2L1 (phosphoglucomutase 2 like 1)
- PYGL (glycogen phosphorylase L)
- SI (sucrase-isomaltase)
- UGDH (UDP-glucose 6-dehydrogenase)
- UGP2 (UDP-glucose pyrophosphorylase 2)
- UGT2B11 (UDP glucuronosyltransferase family 2 member B11)
